Compound: CHLORPHENTERMINE
Species: Homo sapiens
Database: Probes & Drugs

Targets (7):
- HTR2A (5-hydroxytryptamine receptor 2A): biochemical pActivity 5.04
- SLC6A3 (solute carrier family 6 member 3): biochemical pActivity 5.12
- HTR2B (5-hydroxytryptamine receptor 2B): biochemical pActivity 5.52; cellular pActivity 4.6
- CHRNA4 (cholinergic receptor nicotinic alpha 4 subunit): biochemical pActivity 5.0
- SLC6A4 (solute carrier family 6 member 4): substrate, modulator; biochemical pActivity 5.34; drug target
- SLC6A2 (solute carrier family 6 member 2): biochemical pActivity 4.86
- HRH1 (histamine receptor H1): biochemical pActivity 4.85
